RPS11
Homo sapiens, miEAA, NPInter mature

microRNAs (24):
hsa-miR-424-5p, hsa-miR-15b-5p, hsa-miR-16-1-3p, hsa-miR-195-3p, hsa-miR-4295, hsa-miR-615-3p, hsa-miR-187-3p, hsa-miR-301b-3p, hsa-miR-130a-3p, hsa-miR-202-3p, hsa-miR-503-3p, hsa-miR-338-3p, hsa-miR-130b-3p, hsa-miR-3666, hsa-miR-139-3p, hsa-miR-425-5p, hsa-miR-125b-5p, hsa-miR-454-3p, hsa-miR-25-3p, hsa-miR-106b-3p, hsa-miR-497-3p, hsa-miR-301a-3p, hsa-miR-23b-3p, hsa-miR-328-3p
